# HELT (helt bHLH transcription factor)

Organism: Homo sapiens
Source: ChEA3 tissue library, retina
Content: genes co-expressed with the factor in samples of this tissue

Co-expressed genes (299):
MAS1LP1, TAFA4, RP11-111G20.3, FGF17, DBIP1, RP1-232L24.1, AC005033.6, PSIP1, GNGT2, CCKBR, SPATA46, RP4-743O11.1, GS1-304P7.1, RP4-801G22.2, ISOC1, ZNF488, CDHR1, GS1-304P7.2, MTCO1P20, AC072052.7, CDADC1, RP3-422G23.4, RP11-467I20.5, RPL31P40, CNGA3,
TBX10, RP11-339B21.8, RP11-540B6.2, RP11-379K17.5, RP11-325K19.6, WASF3, AC004159.1, MMD2, OR2E1P, GNB3, LEMD1, TRAJ1, LMAN1L, RP11-77P16.3, ZNF326, EGFLAM, RP11-540B6.3, RALGPS2, EPS8, ARL5C, CNOT6LP1, EIF4A1P3, CTD-2526A2.5, RPS20P21, PPP1R3E,
RP11-655M14.14, XXBAC-BPG111L9.11, ZNF736P8Y, RP11-164N20.2, IRX6, CTD-2526A2.6, IGKV2OR22-4, HMGN1P13, PPP1R21, KRTAP4-11, AC079767.3, ASH2LP1, TRIM44, ATP5MC1P1, PCDHA6, RP11-697E2.6, ANKRD33B, RP11-724O16.1, CTC-523E23.9, B3GAT2, GZMM, RNASEH1P1, KCTD6, TAPT1, PIK3R1,
STAT4, RCBTB1, DCUN1D3, DPY19L1, RAD1P2, CELF6, PRICKLE2, EOGT, UCN3, C7orf33, RP11-25P11.2, RYBP, LAG3, GPR62, KRTAP5-2, AC000041.8, RP11-20I20.1, WAC, RP11-413E1.2, NEUROD1, ARB2A, PAPOLA, RPL5P30, XPO7, CDCA3,
UBA3, CADM1, LATS1, TRBV26, PRSS51, RP11-51I5.1, IKZF5, SMC3, EPB41L2, RP11-109P14.2, CERKL, CTC-523E23.10, RD3, RP11-216P16.7, BCL2L10, RP11-174C7.1, DQX1, AIM2, ZDBF2, RP11-21I4.3, FCHSD2, BMI1, AGGF1P10, CCDC181, RP11-492M19.3,
CCDC82, ARMH3, NIPAL2, RPL12P30, NCKAP5, INS, SCG3, CTB-127M13.1, LHX4, BTBD8, RABL3, UBXN4, RNF145, CTD-2564P9.3, STARP1, AC024937.6, MPTX1, RP11-496H1.1, PDC, PCDHA11, RP11-26J3.4, ZNF721, SAP18P2, ARHGEF25, CLDN15,
AGGF1P3, PRKAR2B, CST8, MRLN, ARL6, RP11-344E13.1, NPS, CRY1, NIPAL1, LYSMD1, DGKD, CNKSR1, RP3-354J5.3, SLC25A6P1, C1orf226, XRCC4, ARHGAP42, CTD-3074O7.7, AC115617.2, UNCX, CDKN2AIP, PDE6H, RP11-168A11.4, LLNLF-173C4.1, RP11-48L13.1,
RP11-419N10.5, TRAK1, VPS36, IGDCC4, RCVRN, RPGR, TLE3, FOXA3, OR4G3P, OR52L2P, TAL2, NLK, CTAGE3P, SESN1, TCAF1, ABCA1, RP11-327P2.7, KRTAP5-1, EFCAB7, CNN2P3, AC090774.2, RCOR3, GSE1, PPP3CB, RHOBTB1,
RASGRF2, JMY, RFPL4AP1, RP11-143N13.4, RPL12P43, CH17-140K24.5, PPP2R5E, RP4-669P10.19, PSKH2, HMGN1, RP11-536C10.12, OR4A1P, PCDHAC2, DCAF8, RP11-520H14.1, AC019129.1, GRAMD1C, RP11-282M24.1, CYCSP45, CH17-472G23.4, PDE1C, CLCN3, EIF5, TLK1, EAF2,
CLMN, PCBP4, BCDIN3D, VHLL, PRKAB2, MTHFD2P5, KIF2A, PIP5K1A, ARMC8, HERC2P10, MPP4, LTO1P1, ABCA17P, SLC6A17, PRR15, TRAK2, DDHD2, PROK1, PTPN13, MT-ND2, PIERCE2, CEP85L, KIF5B, BRMS1L, THEMIS3P,
MYO3B, ZNF30, CCDC174, COX5BP7, ZFP91, DYRK2, MB21D2, CSRNP2, SPMIP10, ODAD4, RXRG, YBX2, KCNH6, SVOP, SNRNP200, AL355480.1, RP11-219I21.1, AC126544.4, GXYLT1P6, RSPH4A, SRRM4, PHF2, RHOT1, SCGN, NCOA2,
FBXO42, INHBB, MYO1H, RP11-486M3.3, UNC5CL, TMEM244, PURB, RP11-206L10.2, RFPL3S, UBE2D3, EEF2K, PPM1N, RP11-760D2.12, BTG1, LRCH1, SLC17A5, FAM184A, BPGM, BCLAF1, ZNF404, RP4-595K12.2, GPR84, SPRYD7, ARHGEF11
